Organism: Homo sapiens
Source: miEAA, GO Annotations indirect mature

microRNAs (95):
- hsa-let-7a-5p
- hsa-let-7b-5p
- hsa-let-7c-5p
- hsa-let-7d-5p
- hsa-let-7e-5p
- hsa-let-7f-5p
- hsa-let-7g-5p
- hsa-let-7i-5p
- hsa-miR-1-3p
- hsa-miR-122-5p
- hsa-miR-1273h-5p
- hsa-miR-1296-3p
- hsa-miR-1343-5p
- hsa-miR-135a-5p
- hsa-miR-135b-5p
- hsa-miR-149-3p
- hsa-miR-155-5p
- hsa-miR-181a-5p
- hsa-miR-181b-5p
- hsa-miR-181c-5p
- hsa-miR-181d-5p
- hsa-miR-187-5p
- hsa-miR-192-5p
- hsa-miR-202-3p
- hsa-miR-203b-3p
- hsa-miR-215-5p
- hsa-miR-216a-5p
- hsa-miR-216b-5p
- hsa-miR-221-3p
- hsa-miR-222-3p
- hsa-miR-24-3p
- hsa-miR-26b-5p
- hsa-miR-30b-3p
- hsa-miR-30c-1-3p
- hsa-miR-30c-2-3p
- hsa-miR-3122
- hsa-miR-3124-3p
- hsa-miR-3150a-3p
- hsa-miR-3175
- hsa-miR-330-3p
- hsa-miR-3689a-3p
- hsa-miR-3689b-3p
- hsa-miR-3689c
- hsa-miR-3689d
- hsa-miR-371a-5p
- hsa-miR-371b-5p
- hsa-miR-372-5p
- hsa-miR-373-5p
- hsa-miR-3913-5p
- hsa-miR-3929
- hsa-miR-4284
- hsa-miR-4311
- hsa-miR-4458
- hsa-miR-4478
- hsa-miR-4481
- hsa-miR-4500
- hsa-miR-450a-1-3p
- hsa-miR-4680-5p
- hsa-miR-4693-3p
- hsa-miR-4698
- hsa-miR-4722-5p
- hsa-miR-4728-5p
- hsa-miR-4745-5p
- hsa-miR-4768-3p
- hsa-miR-485-5p
- hsa-miR-491-5p
- hsa-miR-543
- hsa-miR-548v
- hsa-miR-616-5p
- hsa-miR-6165
- hsa-miR-6513-5p
- hsa-miR-665
- hsa-miR-6736-3p
- hsa-miR-6763-5p
- hsa-miR-6779-5p
- hsa-miR-6780a-5p
- hsa-miR-6785-5p
- hsa-miR-6787-3p
- hsa-miR-6788-5p
- hsa-miR-6799-5p
- hsa-miR-6825-5p
- hsa-miR-6851-5p
- hsa-miR-6883-5p
- hsa-miR-6884-5p
- hsa-miR-6888-5p
- hsa-miR-7106-5p
- hsa-miR-7158-3p
- hsa-miR-7160-5p
- hsa-miR-7162-3p
- hsa-miR-8063
- hsa-miR-887-5p
- hsa-miR-890
- hsa-miR-9-5p
- hsa-miR-939-5p
- hsa-miR-98-5p

microRNA set: thiamine-containing compound metabolic process (GO:0042723)
